[protein]-asparagine 3-dioxygenase activity (GO:0036140)
Mus musculus, miEAA, GO Annotations indirect mature

microRNAs (18):
mmu-miR-362-3p, mmu-miR-672-5p, mmu-miR-329-3p, mmu-miR-125a-5p, mmu-miR-467f, mmu-miR-19b-3p, mmu-miR-466d-5p, mmu-miR-466f-3p, mmu-miR-466i-5p, mmu-miR-125b-5p, mmu-miR-466e-5p, mmu-miR-466l-5p, mmu-miR-466a-5p, mmu-miR-466p-5p, mmu-miR-351-5p, mmu-miR-466k, mmu-miR-466i-3p, mmu-miR-1187
